Organism: Mus musculus
Source: miEAA, GO Annotations indirect mature

microRNAs (18):
mmu-let-7b-5p, mmu-miR-1195, mmu-miR-124-3p, mmu-miR-24-3p, mmu-miR-290a-5p, mmu-miR-292a-5p, mmu-miR-301b-3p, mmu-miR-3082-5p, mmu-miR-3089-5p, mmu-miR-324-3p, mmu-miR-34b-5p, mmu-miR-5119, mmu-miR-665-3p, mmu-miR-706, mmu-miR-7a-5p, mmu-miR-7b-5p, mmu-miR-804, mmu-miR-9-5p

microRNA set: acute inflammatory response (GO:0002526)
